Gene list: fetus
Species: Homo sapiens
Database: Harmonizome dataset GeneRIF Biological Term Annotations
Description: An unborn or unhatched vertebrate especially after attaining the basic structural plan of its kind; specifically: a developing human from usually three months after conception to birth. (BRENDA Tissue and Enzyme Source Ontology, BTO_0000449)
Set type: biological term
Association: gene-biological term associations from literature-supported statements describing functions of genes
Measurement: association by literature curation

Genes (92):
DIO3, XCE, AGER, GHRL, FGFR3, KIR2DS4, CXCL8, APCDD1, KCNA3, ALDH3A2, ITLN1, TNC, PAEP, SPRY1, PCNA, CYP3A5, ABCB1, EPO, RETN, ABCD1, GDF15, SMN2, ERCC6, MDH1, CYP11B1,
VEGFA, SLC9A1, ESX1, RPS6KB1, AGTR1, NOS3, INHA, BBS12, TTR, FLT1, CRB1, ADH1B, C3, APOE, CD4, IL2RA, RELN, FGFR2, TCP1, ADIPOQ, PTPRC, KL, CRH, INSIG1, TF,
FAS, BCL2, DMPK, KCNA5, KIR2DS1, PGR, MET, SLC14A2, UBR1, HLA-G, ABCG2, FMO1, IL18, SREBF1, SHBG, TNXB, FABP7, PAPPA2, COL2A1, ANXA5, LHCGR, WT1, STAB1, SLC38A2, CSF2,
DSG2, KITLG, COL1A1, CYP3A4, CYP3A7, INHBB, HLA-C, DHCR7, AQP9, RHD, FCGRT, CCL7, TADA1, NOTCH1, IL1RN, KLRK1, VAPA
